Organism: Mus musculus
Source: miEAA, miRWalk GO mature

microRNAs (7):
- mmu-let-7b-5p
- mmu-miR-125b-5p
- mmu-miR-132-3p
- mmu-miR-324-5p
- mmu-miR-326-3p
- mmu-miR-340-5p
- mmu-miR-466h-5p

microRNA set: GO0021696 cerebellar cortex morphogenesis
